GO term: positive regulation of developmental process
Species: Macaca mulatta
Database: Gene Ontology annotations
Description: Any process that activates or increases the rate or extent of development, the biological process whose specific outcome is the progression of an organism over time from an initial condition (e.g. a zygote, or a young adult) to a later condition (e.g. a multicellular animal or an aged adult).
Identifier: GO:0051094
Synonyms: up regulation of developmental process; up-regulation of developmental process; upregulation of developmental process
Parent terms: is a positive regulation of biological process; is a regulation of developmental process
Regulates: positively regulates developmental process
Child terms with annotated genes: positive regulation of mitochondrial fusion (3); positive regulation of mammary gland epithelial cell proliferation (3); positive regulation of embryonic development (11); positive regulation of cell differentiation (478); positive regulation of epidermis development (23); positive regulation of isotype switching (15); positive regulation of muscle organ development (13); positive regulation of developmental growth (72); positive regulation of hair follicle development (7); positive regulation of nervous system development (113); positive regulation of dendritic spine development (16); positive regulation of cartilage development (18); positive regulation of sclerotome development (1); positive regulation of biomineral tissue development (35); positive regulation of neuron projection regeneration (2); positive regulation of synapse maturation (6); positive regulation of mitochondrial fission (13); positive regulation of kidney development (4); positive regulation of animal organ morphogenesis (12); positive regulation of neuron projection arborization (3); positive regulation of dendrite development (8); positive regulation of trophoblast cell migration (6); positive regulation of lymphangiogenesis (1); positive regulation of muscle tissue development (13); positive regulation of stem cell population maintenance (6); positive regulation of bone development (1); positive regulation of lactation (1); positive regulation of vasculature development (116); positive regulation of adipose tissue development (7); positive regulation of cardiac ventricle development (1); positive regulation of apoptotic process involved in development (2); positive regulation of vascular associated smooth muscle cell dedifferentiation (1); positive regulation of morphogenesis of an epithelium (26); positive regulation of branching morphogenesis of a nerve (1); positive regulation of artery morphogenesis (3); positive regulation of gonad development (6); positive regulation of determination of dorsal identity (1); positive regulation of blood microparticle formation (2); positive regulation of ovarian follicle development (2); positive regulation of lamellipodium morphogenesis (6); positive regulation of mesenchymal cell proliferation involved in ureter development (1); positive regulation of anterior head development (2)
Aspect: biological process
Further genes annotated only to more specific terms: 718
Evidence codes: IEA electronic annotation

Genes annotated directly: involved in, IEA (13):
ADD1, RREB1, PIK3CD, NRG1, RUNX1, MUL1, FLT1, NOTCH4, CD40, MTOR, ITGB1, TGFBR2, CCN1
